methionyl-tRNA formyltransferase activity
Dictyostelium discoideum, Gene Ontology annotations

Catalysis of the reaction: 10-formyltetrahydrofolate + L-methionyl-tRNA + H2O = tetrahydrofolate + N-formylmethionyl-tRNA.

Identifier: GO:0004479
Parent terms: is a hydroxymethyl-, formyl- and related transferase activity; is a catalytic activity, acting on a tRNA
Aspect: molecular function
Evidence codes: IBA biological aspect of ancestor; IEA electronic annotation

Genes annotated directly (1):
- DDB_G0277347 (hypothetical protein): enables, IEA; IBA
